# phototransduction

Organism: Gallus gallus
Source: Gene Ontology annotations
Aspect: biological process
Evidence codes: IBA biological aspect of ancestor; IEA electronic annotation

The sequence of reactions within a cell required to convert absorbed photons into a molecular signal.

Genes annotated directly (2):
- OPN4 (opsin 4): involved in, IBA; IEA
- OPN5 (opsin 5): involved in, IBA; IEA

Genes annotated directly: involved in, IBA (9):
CABP1, CABP2, CABP4, GPR52, LOC771085, OPN4-1, OPN5L1, OPN5L2, RRH

Genes annotated directly: involved in, IEA; IBA (7):
OPN1LW, OPN1MSW, OPN1SW, OPN2SW, OPNP, RGR, RHO

Further genes annotated to more specific terms (3):
GNAT2 GNAT3 PDE6C

Identifier: GO:0007602
Parent terms: is a signal transduction; is a detection of light stimulus
Child terms with annotated genes: phototransduction, visible light (4); phototransduction, UV (1); G protein-coupled opsin signaling pathway (2)
